Factor: CREB3 (cAMP responsive element binding protein 3)
Species: Homo sapiens
Database: ChIP-Atlas target genes
Method: ChIP-seq peaks within 1 kb of the transcription start site, averaged over public experiments; at most 1,000 genes are listed

Genes ranked by mean peak score (1000):
ZNF595, NPAS4, XKR7, IQSEC3, HTR5A, MTRNR2L2, OPLAH, NDUFAB1, CELSR3, MTRNR2L8, ZSCAN31, RAB37, L1CAM, RANBP3, SCRT1, OSBP, CPLX2, EPHA10, GLRA1, BARHL1, TSLIG1, RBBP4, CHGB, RNF130, STRIP1,
CYB5R4, DHX40, UTP11, SEC24C, C1orf174, CCDC124, UBE3C, MPND, P4HB, SCRT2, SNAP25, PMS2, AIMP2, MAPK8IP2, VDAC2, UFD1, CDC45, NAGLU, GCFC2, ZCCHC7, CLPX, ERAP1, NTSR2, ATP5F1E, SLC7A6OS,
PRMT7, OGDHL, KLF11, PTPRN, ARID4A, LZTR1, TYW2, LHFPL5, PIK3R3, DYNLT4, BTBD19, SLC12A5, HPCA, KDM3A, SKIC2, NELFE, VGF, ANK1, RRP1B, HSF2BP, HES3, SRRM3, SNF8, NPPB, SAMD9L,
KCNK12, COPS6, ANKRD36C, ABCA3, SRP19, MMP24, AKR1A1, SEC14L1, UNC80, ZBTB35, KCNH6, SFT2D2, SCYL3, CHRNB2, RBM28, EIF3B, CCDC92B, ANKRD36, PDE4C, TEX14, RAD51C, STMN3, FEM1A, HEMK2, GTF2H4,
MARCHF4, LSM10, SPHK1, CCDC107, SEZ6, DYNC2I2, STK25, GRM1, KATNA1, SCG3, SEZ6L2, ASPHD1, SLC39A3, PGBD5, VPS29, RAD9B, HBQ1, SST, CMTR2, HMGA1, NCOA5, EVI5, POLE4, SGTA, DNAJC6,
PPP5D1P, CALM3, CDK5RAP2, SCGN, WDSUB1, RANBP2, LEMD3, LEPROTL1, HS3ST2, TMED1, KAT5, HLCS, DOLPP1, PCBP1, BICDL1, NELFA, TMEM181, MFF, PET117, KAT14, PPIL2, NUP214, BABAM1, WTAP, SOD2,
SPG11, TM9SF4, TXLNA, CCDC137, ODC1, PPFIA4, LEMD2, HM13, SRSF6, IMPACT, CEP295, SEC24A, NR1H3, ACP2, VWC2L, DSN1, STX5, PLEKHF2, PDE4A, PSMB5, FAAH, SEH1L, WSB1, PTPRS, TCAIM,
GDAP1L1, URGCP, UBE2D4, PDE1C, WASHC2C, DNAJC11, ACAD9, LDAH, FOXRED2, NOC3L, CHEK1, NAPEPLD, ZNF84, DHDDS, OSTM1, CHRM4, CRH, CARD8, SCAMP5, SPAG4, LRRC61, ZFYVE27, RPL31, DIABLO, TRPC4AP,
GJA10, CERS6, CLPB, C1orf74, CHD4, UBE2L3, TMEM179, CDIP1, TPH2, RABGGTA, TRIP6, METTL3, AGPS, E2F6, PRKDC, MCM4, CACYBP, RIOK2, PEDS1-UBE2V1, PEDS1, NDUFAF5, ESF1, TMX3, GP1BB, CCDC102B,
LAMP1, TFPT, PRPF31, WDR36, AATF, MRPL3, HACD2, SPOP, SLC25A10, NRSN1, RGPD2, RGPD1, AKAP11, TRMO, NADK2, HDAC4, RPS29, FNBP4, CXXC1, ENO1, SNRPB2, STK40, SLC16A3, UBE2Q1, CLCN7,
PIGZ, PMVK, IFTAP, WDPCP, NTPCR, MDH1, EPM2A, ZFR, SLC30A5, SPMIP6, GOLGA8A, CPQ, CHMP3, NOP14, GRK4, TCERG1, RAD50, FMNL3, PREPL, CISD1, CAMKMT, CPNE4, IKZF3, PSMA1, PDE3B,
C9orf85, ABHD17B, RMND5A, B3GAT3, AP3B2, NR3C1, IFI27, HHIPL1, DNA2, CCDC85C, TRUB2, GTF3A, COQ4, DDX23, CDC16, DGCR8, SF3A3, ZNF484, OR8G2P, TRMT2A, SCAPER, RIN3, RANBP1, BSN, MED31,
C17orf100, PRR14, ARFGAP3, TMEM106B, DRC4, SUMO2, CCDC88C, SYF2, LARS1, KLHL21, ZNF524, TPGS1, TINF2, FIZ1, RAD9A, IDH3B, ACSL6, VRK2, UCKL1, SLBP, UNC13A, SLC8B1, RBM14-RBM4, RBM14, PPIH,
PCNA, CCAR1, TMEM186, PMM2, TRPM7, LTV1, DTD2, RBL1, GORAB, GDAP1, FAAP20, FBXL19, HEATR5A, SLC25A21, NSUN5, HDAC2, CNTRL, C5, THUMPD3, RAMAC, GTF3C3, TOMM34, POLR2J3, HES4, GPR6,
OPRM1, LUC7L3, TPT1, NR1D1, SLC25A13, CWC25, ZNF614, TBX6, NADK, TUBGCP3, P2RX6, CTDP1, LMCD1, HES6, BMS1, RNF227, DDX56, RNASEH1, GRM2, GPR78, ZNF2, ZNF219, USP14, NBPF1, MR1,
SND1, NRL, CYCS, BAGE4, BAGE3, BAGE, STXBP6, PPP1R3C, CCRL2, UNK, TRIM67, NUDT18, NUCLEOLIN, MTHFD2, PHF1, NUDCD3, MIPOL1, GTF2IRD1, TIGD1, THAP7, HRH3, EIF4E2, PKN1, SVOP, NPRL2,
CYB561D2, UFSP2, HLTF, NDC80, METTL4, TRNAU1AP, EIF2D, USP4, TIPRL, EEF2K, CCAR2, TOR1A, ANKRD36B, ABCF1, MPZL3, LDHA, CDK5RAP1, NFATC3, SAYSD1, GTF2H2C_2, GPR158, VPS37B, OXA1L, SYNDIG1L, CHMP4B,
BAG6, TTI1, RPRD1B, HNRNPDL, ENOPH1, PAQR7, HECTD1, DDX1, CNPY3, YTHDF3, YPEL1, KHSRP, CHGA, ARSG, ZNF783, PRORP, PPP2R3C, PLEKHG4, ACTL6B, ZNF628, NUP205, FBXL5, AIP, TMEM267, RPS20,
MMACHC, CCDC163, USP37, CNOT9, ATIC, LUC7L2, TBC1D13, ANAPC11, ALYREF, DUS2, DDX28, CCNI, CALCOCO1, BCL7B, PSMD3, SLMAP, MKS1, GDI2, CDCA7, NRBF2, KRI1, EFCAB13, RPS14, PDHB, GPCPD1,
ZSCAN22, GTPBP2, TOLLIP, PAFAH2, NAGK, RTL10, GNB1L, IGFBP4, WBP1L, S100A8, MRPS15, UBR2, TARBP2, RAB3GAP2, NOS3, LRRC59, G6PC3, GRIN1, RUNDC3A, NUF2, MEX3D, TRNT1, TBCB, POLR2I, E2F1,
SNX5, SFSWAP, MGME1, CCNL1, BROX, AIDA, SUPT3H, RBM18, MRRF, BCL7C, RFC1, C1orf159, XYLB, TIMM22, STX18, MRPL53, CNOT1, RPA2, FBXO4, CCZ1B, CCDC174, ADGRG3, TM9SF1, PTDSS1, NRDE2,
MTERF3, MALSU1, STX16, CHFR, HCRT, BRMS1L, SUPV3L1, AXIN2, SF3A2, PLEKHM3, PLEKHJ1, CD320, ZNF74, F2RL3, DAXX, GNPDA2, ZNF451, ABCA5, SLC25A36, PPM1M, DUS3L, EZH1, SNRPE, TBC1D15, IRF9,
LSM2, IFRD2, USF1, KANSL3, VPS16, TMEM242, PCED1A, MLLT1, TTC33, PDP2, NEURL2, CTSA, TBC1D17, SLC25A6, FLYWCH1, FANCL, CLN6, AKT1S1, MRPL40, LUC7L, HIRA, BAIAP2, REPIN1, RAB4A, PNPO,
PGLS, LAP3, SLC25A28, LOC112694756, SFT2D3, RRN3, POGK, PPP1R3D, HAUS5, FAM217B, TP53BP2, EXOSC6, ANKRD13D, PGRMC2, VARS2, PPT1, GNL3L, CWC22, ZSCAN5A, WDR46, PFDN6, ATP5MC2, EAPP, CAMTA1, TOP3B,
TOB1, PAQR4, LCLAT1, DYNLRB2, WASHC4, KANK1, CYP20A1, BCAS2, PHF8, PHF3, HMGN3, CSTF2T, UMPS, SNRPB, FAM177A1, IFT38, APMAP, TASOR, NCOA3, FANCD2, DNMT3A, SUGP2, DGAT2, ARMC6, SRP68,
REX1BD, DDX49, DAZAP1, COPE, COCH, TXNDC15, HIRIP3, ALG6, USP48, ZNF585A, PHF12, LACC1, EXD1, CHP1, CCDC122, ZNF891, ZNF10, UBR4, RPF1, ACBD5, G2E3, DLGAP4, UBE2S, SRP54, PRCC,
NSFL1C, MTHFD1, MCUR1, NREP, NME1-NME2, NME1, GINS3, ZNF337, PCK1, TRAF1, THNSL1, DDX17, TPBGL, PNN, PIGF, CRIPT, ZNF26, XRN2, RAB5IF, WFDC3, TMEM230, STX4, RPS8, RALGDS, GID8,
FERMT1, DNTTIP1, DIDO1, AP3S2, ZGPAT, SMDT1, MARCHF2, ARFRP1, UBAP2L, PRPSAP1, MTF2, LTAP1, ARHGDIA, TRIM44, STAT3, SRRM2, PALB2, DCTN5, AK2, NOL10, L3HYPDH, JKAMP, PDE12, H4C12, ANO10,
ABHD5, CPPED1, ABCC6, TSR1, SGSM2, COXFA4, C1QBP, BMAL1, SULT1A4, SULT1A3, SLC16A6, RPL10A, RBAK-RBAKDN, RBAK, KPTN, KPNB1, FBXL17, SMPD3, CLK1, PPM1D, PIP4P1, NUP62, NME6, IL4I1, IKBIP,
ATF5, APAF1, ANKRD34C, PYURF, PIGY, MYBBP1A, HERC3, CTXN1, YTHDF1, IMPDH2, ZBTB14, RPS15A, PSMF1, HNRNPF, ZNF420, GGACT, CCDC66, ZNF343, XKR9, WDR35, TDRKH, LACTB2, GABPA, CRELD1, ATP5PF,
SMARCB1, CTR9, C10orf95, SCAF11, NEK9, MXD1, MTLN, CRKL, BCLAF1, TUBA1B, TRMT6, SCFD1, NUP155, MCM8, HEXD, RPIA, CKLF-CMTM1, CKLF, TACO1, MOB4, BRK1, SYNJ1, SMAD5, RSPH3, RBM12,
FAM227B, DTWD1, DCPS, CPNE1, C10orf88, ZNF606, NANP, PGD, IPO4, ATP5F1B, SCAND1, MEST, MRPS33, INSR, ESYT3, DDRGK1, UTP18, TRIP4, RSRC1, NDUFS5, MBTD1, FAN1, ZNF180, SRSF1, PLD6,
MAPK1, H1-4, NHLRC1, GINS1, GEMIN2, ZNF460, MAGOH, GOPC, DNAJC3, CNPPD1, USP36, SUGCT, MPV17L2, MPLKIP, STING1, SOX6, C11orf58, NOL11, MEAF6, GTF2H2C, CCNJ, TCFL5, RRP15, PPM1G, MAP2K7,
KDM1A, EIF4A3, RPP38, PKLR, NUP210, NT5DC1, GSX1, COPS7B, CNTROB, CLVS1, TMEM97, SMIM26, PLLP, NMS, BEST1, STK4, MGA, LATS1, SIRT4, RAD54L2, CCDC83, UQCC4, VPS33A, SRSF4, ASNSD1,
ASDURF, SNAP29, PI4KA, MRPL4, GOT2, FGGY, DUSP28, AP5S1, ANKMY1, WDR87, SZRD1, SMG1, SIPA1L3, RPL37, GSK3A, CCDC85B, TRAPPC6B, THADA, PEX3, DNPH1, BOD1L1, ADAT2, PYCR1, NUBP1, ZNFX1,
RBBP5, RAE1, MED15, AURKAIP1, AHCTF1, SRRT, MIER1, GGA2, DPAGT1, COA3, CNTD1, HAPSTR1, TNXB, NEDD8-MDP1, NEDD8, NDUFV3, HINFP, GMPR2, SNU13, EFTUD2, DNAAF19, ARL6IP1, WDR74, USP42, TEFM,
ALG1, ADI1, IFT56, IFT172, DHRS4L1, OSGEP, OSCP1, MEF2C, LENG8, DNAH14, APEX1, EIF3CL, EIF3C, CPEB4, CHAMP1, CFAP206, THAP4, SOX12, PMS1, ORMDL1, HERPUD1, EBPL, DDX50, ATG4B, ZNF613,
NR0B2, EPB41L4B, EIF2B3, EIF1AD, CUL5, CCNC, BANF1, ANXA2R, WDR70, NUP153, HEXA, DBI, C2orf76, TRMT11, PUM2, PTP4A2, NOC4L, MLH1, GATAD2A, EPM2AIP1, DDX51, AP3S1, AMZ2, TSGA10, TNPO3,
EFCAB14, DHRS4L2, CCDC90B, C2orf15, ANKRD18A, ZNF428, TM2D2, SNRPD1, ADAM9, ZFYVE19, SLC38A1, SLC36A4, RBBP6, NAA20, KDM7A, DNAJC17, RGMB, FMC1-LUC7L2, FMC1, EPRS1, ELOVL1, CCDC146, C16orf46, ATP5MC1, SNX12,
SGF29, PRKCI, DRG2, CSTF3, COPB2, TPRKB, RIOK1, LTBR, CAGE1, POU4F1, MAT2A, DLX2, ZNF23, LAMTOR5, CALM2, UQCC1, STT3B, PCCB, MRPL1, MESP1, GLO1, DDX19B, POLR2C, GMCL1, XRCC5
